Gene list: PI-3K cascade:FGFR1
Species: Homo sapiens
Database: Harmonizome dataset Reactome Pathways 2024
Link: https://reactome.org/PathwayBrowser/#/R-HSA-5654689
Set type: pathway
Association: protein-pathway associations from curated pathways
Measurement: association by literature curation

Genes (21):
- FGF1 (fibroblast growth factor 1)
- FGF10 (fibroblast growth factor 10)
- FGF17 (fibroblast growth factor 17)
- FGF2 (fibroblast growth factor 2)
- FGF20 (fibroblast growth factor 20)
- FGF22 (fibroblast growth factor 22)
- FGF23 (fibroblast growth factor 23)
- FGF3 (fibroblast growth factor 3)
- FGF4 (fibroblast growth factor 4)
- FGF5 (fibroblast growth factor 5)
- FGF6 (fibroblast growth factor 6)
- FGF8 (fibroblast growth factor 8)
- FGF9 (fibroblast growth factor 9)
- FGFR1 (fibroblast growth factor receptor 1)
- FRS2 (fibroblast growth factor receptor substrate 2)
- GAB1 (GRB2 associated binding protein 1)
- GRB2 (growth factor receptor bound protein 2)
- KL (klotho)
- PIK3CA (phosphatidylinositol-4,5-bisphosphate 3-kinase catalytic subunit alpha)
- PIK3R1 (phosphoinositide-3-kinase regulatory subunit 1)
- PTPN11 (protein tyrosine phosphatase non-receptor type 11)
